Organism: Homo sapiens
Source: Alliance of Genome Resources disease annotations
Evidence codes: IAGP association of genotype and phenotype

Associated genes (1):
- PLCB3 (phospholipase C beta 3): implicated, IAGP

Disease: spondylometaphyseal dysplasia with corneal dystrophy
A spondylometaphyseal dysplasia characterized by spondylometaphyseal dysplasia and corneal dystrophy that has material basis in homozygous or compound heterozygous mutation in the PLCB3 gene on chromosome 11q13.1.
Identifier: DOID:0112303
Synonyms: PLCB3-RELATED CONDITION; SMDCD
Parent terms: is a autosomal recessive disease; is a spondylometaphyseal dysplasia; is a corneal dystrophy
